Transcription factor: ZBTB7B (zinc finger and BTB domain containing 7B)
Species: Homo sapiens
Database: ChEA3, Enrichr query co-occurrence library
Content: the 300 genes that most often appear with the factor in gene lists submitted for enrichment analysis

Co-occurring genes (299):
BHLHE40, HOOK2, JUNB, NCOA3, CDKN1A, PXDN, AHNAK, HHAT, DDIT4, EGR1, JUN, LMNA, FOS, FOSL2, DDR2, ZBTB7A, RARA, BCL6, MEF2D, ZFP36L1, MYC, GADD45B, KLF6, BCL3, CEBPB,
RXRA, PLEC, GATD3, ZFP36, CTDSP2, PRKCSH, ITM2C, BTG2, KLF4, DUSP12, TXNIP, MKNK2, S100A6, HOOK1, ID3, SREBF1, TRAF3, IRF2BP2, JUND, ATF3, MIDN, GDF15, LRIG1, AURKB, CCND1,
PTP4A3, PKN1, GSN, KDM6B, ZFP36L2, SMAD7, IRF1, FURIN, NCOR2, NOTCH1, PGAP3, JUP, MELTF, FOXO3, NDRG1, MXI1, KLF13, ID2, FASN, RARG, KLF9, TINAGL1, DNPEP, NR4A1, PDPK1,
IER2, BCL9L, FANCA, NFIC, CD44, CD9, HSPB1, MYH9, PRNP, NEAT1, VEGFA, NIBAN2, RUNX1, LONP1, DHRS3, SLC2A1, CELSR1, SMAD3, NAB2, MRTFA, EPHA2, SOCS3, TNFRSF1A, LGALS3, CITED2,
RHOB, SGK1, TCF7L1, LGALS1, BCL2L1, ANXA2, SDC4, C1D, DUSP6, ID1, EHD1, S100A10, POLR1G, SMIM29, NFKB2, TLE3, PLPPR3, LDLR, PKM, STAT6, SLC16A3, ARID5B, ZMIZ1, CEBPA, RALGDS,
NFKBIA, PRKCD, EFNA1, VIM, TRIM8, CD82, MCL1, TNRC18, TMBIM1, ZMYND8, CTDSP1, NR1D1, ADAM15, SLC7A5, IRS2, CXXC5, ARHGEF2, TRIB1, HMOX1, GLUL, LASP1, TFEB, DUSP5, ACTB, TAGLN2,
REXO2, LFNG, TGFB1, S100A11, MAFK, TSC22D3, EPAS1, STAT1, PFKFB3, GSE1, SBNO2, CIC, IER3, TGIF1, SLC38A2, SLC1A5, PBXIP1, RREB1, SEMA4B, PLXNB2, PIEZO1, ZC3H12A, HIVEP2, ETF1, CSTB,
EFNA2, SGK3, BBC3, PIM3, STAT3, CHEK2, CSRP1, LITAF, CBX4, SERPINB8, ATP2B4, DDR1, ST3GAL1, FKBP5, ANK1, PRDM1, PHLDA1, ARID3A, ARHGAP27, BCL2L11, DDOST, ARAP1, B4GALT1, CSRNP1, JADE2,
GADD45G, PCDH1, IRF2BPL, E2F2, PLEKHG3, MTCH1, THBS1, ELF3, RHOC, NAPSA, TNK2, TGM2, TOB1, KLF10, PTPRF, NFIA, ERRFI1, ETS2, HMGA1, ECE1, CAPN2, NPPC, SDC1, ARPC1B, GADD45A,
IRF7, EEIG1, HSPG2, MT2A, TUBA4A, IER5, SH3BP2, CKB, CEBPD, CCND3, PIK3R1, MVP, SHC1, DLEC1, LGALS3BP, RHBDF2, GRN, FADS1, ACTN1, EPHX1, EFHD2, TNFAIP2, LAMA5, EMP3, SQSTM1,
CPT1A, VASP, CFLAR, CCND2, MYO1E, CDC42EP4, TOB2, PPARD, NR4A2, AGRN, GNAI2, ZFHX3, ICAM1, HYAL1, MAFB, UBC, CAPG, TCIRG1, EPS8L2, MYOF, FTH1, TNS1, FLNB, FOSB, NFE2L2,
GNPDA1, RPS6KA1, RGS2, GC, LZTS2, PPP1R15A, PHLDA3, ALDOA, ZEB2, TNFAIP3, XBP1P1, BAIAP2, NACC2, TNS3, VDR, SESN2, ADM, HDAC7, UNC93B1, ATP1B1, CSF1, ARRDC3, INF2, NFIL3
